Organism: Homo sapiens
Source: Harmonizome dataset GeneRIF Biological Term Annotations
Set type: biological term
Association: gene-biological term associations from literature-supported statements describing functions of genes
Measurement: association by literature curation

Genes (10):
GATA6 H3-4 JUP MEF2C NF2 NFKB1 PPP1R12A PPP1R14A PPP1R14B RHOA

Set: cpi17
